# SHOX-related short stature

Organism: Homo sapiens
Source: Rat Genome Database disease ontology annotations
Evidence codes: EXP inferred from experiment; IAGP association of genotype and phenotype

A bone development disease characterized by height below the third percentile for chronological age that has material basis in mutation in the SHOX gene or the SHOXY gene on chromosomes Xp22.33 and Yp11.2, respectively.

Genes annotated directly (1):
- SHOX (SHOX homeobox): EXP from CTD; IAGP from ClinVar; IAGP from OMIM; 3 more

Identifier: DOID:0112120
Synonyms: idiopathic familial short stature; ISS
Parent terms: is a monogenic disease; is a bone development disease; is a Growth Disorders
